GO term: S-methyltransferase activity
Species: Canis lupus familiaris
Database: Gene Ontology annotations
Description: Catalysis of the transfer of a methyl group to the sulfur atom of an acceptor molecule.
Identifier: GO:0008172
Parent terms: is a methyltransferase activity
Child terms with annotated genes: methylated-DNA-[protein]-cysteine S-methyltransferase activity (1); thiopurine S-methyltransferase activity (1); methionine synthase activity (1); thiol S-methyltransferase activity (2); betaine-homocysteine S-methyltransferase activity (2); S-methylmethionine-homocysteine S-methyltransferase activity (1); protein-cysteine methyltransferase activity (2)
Aspect: molecular function
Evidence codes: IEA electronic annotation

Genes annotated directly (2):
- BHMT2 (betaine--homocysteine S-methyltransferase 2): enables, IEA
- BHMT (betaine--homocysteine S-methyltransferase): enables, IEA

Further genes annotated to more specific terms (7):
DNMT3A KMT2A MGMT MTR TMT1A TMT1B TPMT
